ZNF236 (zinc finger protein 236)
Homo sapiens, ChEA3 tissue library, liver

Content: genes co-expressed with the factor in samples of this tissue

Co-expressed genes (300):
ZNF407 CHD6 USP34 PRR14L FRYL ARID2 SETD2 CEP192 EP300 UBR5 KDM5A NSD1 VPS13C TNRC6B NF1 KDM3B BIRC6 MTR PSMD10P1 MGA HECTD4 RAPGEF6 MED13L VPS13B ALMS1
ZBTB37 CLASP2 SZT2 RALGAPB SHPRH SPG11 ASH1L NIPBL RELCH EPG5 HERC2 CLASP1 NCOA3 SMAD2 KANSL1 ZFYVE26 ZFC3H1 VPS13D SLF2 BOD1L1 POU2F1 PHIP KMT2A ZNF37BP BRWD3
MED23 TPR SPEN ARID1B DYRK1A ZNF292 MYCBP2 DMXL1 ATM LRBA REV3L LCOR UBR2 LNPEP KMT2C ZNF609 GPATCH2L DDHD1 ATAD2B S100PBP ZNF445 WDFY3 USP37 CEP350 TIGD1
ZNF621 APC HIPK1 PDS5A ZNF460 SCAF11 RICTOR PCNX4 TAS2R30 SMCHD1 MBD5 RNF169 NR2C2 MDN1 TCF12 DDX17 DICER1 UBR1 RNF213 KIDINS220 BPTF RIF1 GIGYF2 MECP2 SETX
ZSCAN30 POMK CNOT1 PHC3 DIDO1 CSPG4P12 RTTN PIKFYVE AHCTF1 USP9X ATRX TTC21B FUBP1 AP4E1 PCM1 OGT EYA3 MED13 PCF11 HACE1 UNC80 ANKRD36 HERC1 MMS22L PDS5B
SCAF8 PEAK1 TNKS RAB11FIP1P1 CHD7 SMG1P4 TET2 RUFY2 RP4-814D15.1 LATS1 FNIP1 KNOP1P2 PBRM1 GOLGB1 AGO3 DMTF1 KAT6A AAK1 AL023806.1 CDC42BPA FER RC3H1 ZNF207 ZBTB11 TRRAP
PPIP5K2 FAM193A ATF7IP INO80 ZNF736 TAS2R18P TBCK TASOR RANBP2 NUP153 GAB1 SBNO1 ZNF451 WAC CYB5R5 AGO2 ARFGEF1 NSD3 NSD2 TET3 AFF1 CBX5 MLLT10 ARFGEF2 BRD10
PAXIP1 USP24 KDM4C REST ZZEF1 CEP295 USP32 RP11-393I2.2 XRN1 DCAF16 BRWD1 ZBED6 KNTC1 RASA1 PPP6R3 TRIP12 CPSF6 BRCA2 CCDC14 SP1 RP11-420A21.1 ARID1A ZMYM4 CREBBP RNF111
CEP97 WDR7 USP33 MAP3K4 TAF1 TMPPE ZNF43 PTAR1 INTU SKIC3 CHD9 TBC1D5 ATP6V1G1P6 BLTP1 SON EPC1 RP11-767L7.1 LPP BMP2KL RP11-635N19.2 YLPM1 RP11-455G16.1 APOL4 NPAT PPP1R12A
RP11-288K12.1 TASOR2 OMG CHD4 TRIM33 RP11-17E4.1 MDM4 ZNF551 ZNF678 TRPM7 RP11-274B21.1 NCOR1 AC019070.1 ZNF850 KIAA0825 ANKRD17 FGF13 OGA HTT PIK3C3 MACF1 RBM12B PRDM2 ZNF471 TAS2R64P
MIB1 LYST MPHOSPH9 GATAD2B ZNF562 PUM1 PHF3 MAP3K1 PRP4K CHD2 FCF1P5 RP11-10L12.2 RAD51B STARD9 NCOA6 HELLS PRDM11 BDP1 XRCC2 ZNF106 CHD1 ANKRD36B GARRE1 ZNF8 ZNF519
NDUFAF4P4 ZZZ3 DPP8 LRRC37A4P STRN TBC1D32 WNK1 TRAPPC10 DDI2 POGZ MTMR3 ANKHD1 SENP6 SYCP1 TMEM182 CEP135 MSH6 AFG2A TAS2R50 RSRC2 RALGAPA1 UBXN7 QSER1 XPO4 EMSY
